exonucleolytic trimming to generate mature 5'-end of 5.8S rRNA from tricistronic rRNA transcript (SSU-rRNA, 5.8S rRNA, LSU-rRNA)
Saccharomyces cerevisiae S288C, Gene Ontology annotations

Exonucleolytic digestion of a pre-rRNA molecule to generate the mature 5'-end of a 5.8S rRNA molecule derived from an originally tricistronic pre-rRNA transcript that contained the Small Subunit (SSU) rRNA, the 5.8S rRNA, and the Large Subunit (LSU) rRNA in that order from 5' to 3' along the primary transcript.

Identifier: GO:0000465
Parent terms: is a rRNA 5'-end processing; part of maturation of 5.8S rRNA from tricistronic rRNA transcript (SSU-rRNA, 5.8S rRNA, LSU-rRNA)
Aspect: biological process
Evidence codes: IMP mutant phenotype

Genes annotated directly (2):
- BRX1 (ribosome biogenesis protein BRX1): involved in, IMP PMID:11843177
- RLP7 (Rlp7p): involved in, IMP PMID:11087857
